Adenylate cyclase (ADCY)
Therapeutic Target Database, literature-reported target

Synonyms: Adenylyl cyclase; ATP pyrophosphate-lyase
Class: Phosphorus-oxygen lyase
Function: Catalyzes the formation of the second messenger cAMP from ATP. Its transcript is probably degraded by endoribonuclease LS (rnlA), decreasing cAMP levels and the negative regulator Crp- cAMP, which then induces its own transcription again.

Drugs by highest clinical status
Terminated: Ad5-AC6 (modulator)
Investigative: 2-hydroxy-17beta-estradiol (inhibitor); 2,5-didesoxy-3-ATP (inhibitor); Adenosine-5'-Rp-Alpha-Thio-Triphosphate (inhibitor); DEOXYADENOSINE (inhibitor); NSC-270718 (inhibitor); [3H]alphabeta-meATP (inhibitor); NSC-88915 (inhibitor); [3H]cAMP (inhibitor); N6-CYCLOPENTYLADENOSINE (inhibitor)
